mir-17
Gallus gallus, miEAA, miRBase Family precursor

microRNAs (6):
gga-mir-18b, gga-mir-17, gga-mir-18a, gga-mir-106, gga-mir-20a, gga-mir-20b
